Organism: Rattus norvegicus
Source: Gene Ontology annotations
Aspect: biological process
Evidence codes: IMP mutant phenotype

Genes annotated directly (1):
- Mir499a (microRNA 499a): involved in, IMP PMID:37676431

GO term: negative regulation of fibroblast chemotaxis
Any process that stops, prevents or reduces the frequency, rate or extent of fibroblast chemotaxis.
Identifier: GO:1905211
Synonyms: down regulation of fibroblast chemotaxis; down-regulation of fibroblast chemotaxis; downregulation of fibroblast chemotaxis
Parent terms: is a negative regulation of cell migration; is a negative regulation of chemotaxis; is a regulation of fibroblast chemotaxis
Regulates: negatively regulates fibroblast chemotaxis
